Organism: Rattus norvegicus
Source: Rat Genome Database disease ontology annotations
Evidence codes: ISO sequence orthology

Genes annotated directly (1):
- Kcnh5 (potassium voltage-gated channel subfamily H member 5): ISO from OMIM; ISO from ClinVar PMID:23647072

Disease: developmental and epileptic encephalopathy 112
A developmental and epileptic encephalopathy that is characterized by a wide range of seizure types, including focal and generalized seizures and that has material basis in heterozygous mutation in the KCNH5 gene on chromosome 14q23.
Identifier: DOID:0051084
Synonyms: DEE112; KCNH5-related disorder
Parent terms: is a autosomal dominant disease; is a developmental and epileptic encephalopathy
